Organism: Xenopus tropicalis
Source: Alliance of Genome Resources disease annotations
Evidence codes: IEA electronic annotation

Associated genes (1):
- yars2 (tyrosyl-tRNA synthetase 2): implicated via orthology, IEA based on YARS2 (Hsa)

Disease: myopathy, lactic acidosis, and sideroblastic anemia 2
A myopathy, lactic acidosis, and sideroblastic anemia characterized by marked phenotypic variablity in time of onset and severity of symptoms that has material basis in homozyous or compound heterozygous mutation in YARS2 on 12p11.21.
Identifier: DOID:0111186
Synonyms: MLASA2; YARS2-RELATED CONDITION; YARS2-RELATED DISORDERS
Parent terms: is a myopathy, lactic acidosis, and sideroblastic anemia
